microRNA set: NAD+-protein-serine ADP-ribosyltransferase activity (GO:0140805)
Species: Homo sapiens
Database: miEAA, GO Annotations indirect mature

microRNAs (189):
hsa-miR-619-3p, hsa-miR-4687-5p, hsa-miR-335-5p, hsa-miR-7854-3p, hsa-miR-24-3p, hsa-miR-7851-3p, hsa-miR-615-3p, hsa-miR-6736-3p, hsa-miR-93-3p, hsa-miR-216b-5p, hsa-miR-6500-3p, hsa-miR-3123, hsa-miR-577, hsa-miR-125b-2-3p, hsa-miR-6776-5p, hsa-miR-1229-5p, hsa-miR-33a-3p, hsa-miR-4649-3p, hsa-miR-130a-3p, hsa-miR-3614-5p, hsa-miR-520e-3p, hsa-miR-519b-3p, hsa-miR-520a-3p, hsa-miR-484, hsa-miR-373-5p,
hsa-miR-4330, hsa-miR-6772-5p, hsa-miR-4435, hsa-miR-6821-3p, hsa-miR-6510-3p, hsa-miR-6771-5p, hsa-miR-379-5p, hsa-miR-4295, hsa-miR-3925-5p, hsa-miR-3943, hsa-miR-454-3p, hsa-miR-3677-5p, hsa-miR-4768-3p, hsa-miR-6499-3p, hsa-miR-196a-3p, hsa-miR-5692a, hsa-miR-6849-3p, hsa-miR-548ba, hsa-miR-6079, hsa-miR-3664-5p, hsa-miR-609, hsa-miR-339-5p, hsa-miR-130b-3p, hsa-miR-4755-3p, hsa-miR-5189-5p,
hsa-miR-6893-5p, hsa-miR-939-3p, hsa-miR-665, hsa-miR-6884-5p, hsa-miR-372-5p, hsa-miR-6077, hsa-miR-128-3p, hsa-miR-371a-5p, hsa-miR-6790-3p, hsa-miR-6134, hsa-miR-513b-5p, hsa-miR-302d-3p, hsa-miR-548m, hsa-miR-3128, hsa-miR-4432, hsa-miR-548ag, hsa-miR-3187-5p, hsa-miR-4670-3p, hsa-miR-7162-3p, hsa-miR-6086, hsa-miR-6073, hsa-miR-6809-5p, hsa-miR-1245b-3p, hsa-miR-520b-3p, hsa-let-7a-5p,
hsa-miR-1285-3p, hsa-miR-4257, hsa-miR-125b-5p, hsa-miR-1301-3p, hsa-miR-1827, hsa-miR-6131, hsa-miR-301a-3p, hsa-miR-221-5p, hsa-miR-6860, hsa-miR-3663-5p, hsa-miR-129-2-3p, hsa-miR-6848-3p, hsa-miR-365a-5p, hsa-miR-3122, hsa-miR-4478, hsa-miR-1253, hsa-miR-377-5p, hsa-miR-520d-3p, hsa-miR-3913-5p, hsa-miR-588, hsa-miR-874-3p, hsa-miR-301b-3p, hsa-miR-302b-3p, hsa-miR-3529-5p, hsa-miR-650,
hsa-miR-375-3p, hsa-miR-142-3p, hsa-miR-4775, hsa-miR-555, hsa-miR-6746-5p, hsa-miR-302a-3p, hsa-miR-7160-5p, hsa-miR-193b-3p, hsa-miR-6847-3p, hsa-miR-3189-3p, hsa-miR-455-3p, hsa-miR-6779-3p, hsa-miR-4267, hsa-miR-8073, hsa-miR-4307, hsa-miR-661, hsa-miR-30b-5p, hsa-miR-302e, hsa-miR-3120-5p, hsa-miR-378a-5p, hsa-miR-34b-3p, hsa-miR-6865-5p, hsa-miR-4284, hsa-miR-6516-5p, hsa-miR-624-3p,
hsa-miR-485-5p, hsa-miR-7-5p, hsa-miR-31-5p, hsa-miR-519c-3p, hsa-miR-4716-5p, hsa-miR-3666, hsa-miR-365b-5p, hsa-miR-570-5p, hsa-miR-371b-5p, hsa-miR-1910-3p, hsa-miR-520c-3p, hsa-miR-6894-5p, hsa-miR-6511a-5p, hsa-miR-3929, hsa-miR-6769a-3p, hsa-miR-4451, hsa-miR-4799-5p, hsa-miR-940, hsa-miR-3612, hsa-miR-4696, hsa-miR-3187-3p, hsa-miR-616-5p, hsa-miR-6770-5p, hsa-miR-6778-5p, hsa-miR-6843-3p,
hsa-miR-589-3p, hsa-miR-302c-3p, hsa-miR-6888-3p, hsa-miR-4455, hsa-miR-1303, hsa-miR-4323, hsa-miR-129-1-3p, hsa-miR-1225-3p, hsa-miR-708-5p, hsa-miR-6513-5p, hsa-miR-4722-5p, hsa-miR-4475, hsa-miR-612, hsa-miR-4536-5p, hsa-miR-1233-5p, hsa-miR-548ai, hsa-miR-223-3p, hsa-miR-4268, hsa-miR-4781-3p, hsa-miR-373-3p, hsa-miR-1225-5p, hsa-miR-2467-3p, hsa-miR-4701-5p, hsa-miR-519a-3p, hsa-miR-5589-5p,
hsa-miR-4522, hsa-miR-548s, hsa-miR-4457, hsa-miR-5787, hsa-miR-149-5p, hsa-miR-6808-5p, hsa-miR-580-3p, hsa-miR-21-5p, hsa-miR-4505, hsa-miR-372-3p, hsa-miR-450a-1-3p, hsa-miR-4650-3p, hsa-miR-6815-5p, hsa-miR-6807-5p
